GO term: glycosyltransferase activity
Species: Saccharomyces cerevisiae S288C
Database: Gene Ontology annotations
Description: Catalysis of the transfer of a glycosyl group from one compound (donor) to another (acceptor).
Identifier: GO:0016757
Synonyms: transferase activity, transferring glycosyl groups; transglycosidase activity; transglycosylase activity
Parent terms: is a transferase activity
Child terms with annotated genes: UDP-glycosyltransferase activity (24); hexosyltransferase activity (79); pentosyltransferase activity (17)
Aspect: molecular function
Evidence codes: IBA biological aspect of ancestor; IDA direct assay; IEA electronic annotation; IGI genetic interaction; IMP mutant phenotype

Genes annotated directly (5):
- IDS2 (Ids2p): enables, IBA
- WBP1 (dolichyl-diphosphooligosaccharide-protein glycotransferase): enables, IDA PMID:1600939
- UTR2 (chitin transglycosylase UTR2): enables, IGI with CRH1 PMID:18694928; IMP PMID:18694928; IDA PMID:23919454; IBA
- CRH1 (transglycosylase): enables, IGI with UTR2 PMID:18694928; IMP PMID:18694928; IDA PMID:23919454; IBA
- CRR1 (putative glycosylase): enables, IBA

Genes annotated directly: enables, IEA (21):
- ALG1 (chitobiosyldiphosphodolichol beta-1,4 mannosyltransferase)
- ALG11 (alpha-1,2-mannosyltransferase ALG11)
- ALG12 (dolichyl-P-Man:Man(7)GlcNAc(2)-PP-dolichol alpha-1,6-mannosyltransferase)
- ALG2 (GDP-Man:Man(1)GlcNAc(2)-PP-dolichol alpha-1,3-mannosyltransferase)
- ALG9 (dolichyl-P-Man:Man(6)GlcNAc(2)-PP-dolichol alpha-1,2-mannosyltransferase)
- GLG1 (glycogenin glucosyltransferase GLG1)
- GLG2 (glycogenin glucosyltransferase GLG2)
- GPI10 (putative glycosylphosphatidylinositol-alpha 1,2 mannosyltransferase)
- MNN1 (alpha-1,3-mannosyltransferase MNN1)
- MNN10 (alpha-1,6-mannosyltransferase)
- MNN11 (alpha-1,6-mannosyltransferase)
- MNN2 (alpha-1,2-mannosyltransferase MNN2)
- MNN5 (alpha-1,2-mannosyltransferase MNN5)
- MNT2 (alpha-1,3-mannosyltransferase MNT2)
- MNT3 (alpha-1,3-mannosyltransferase MNT3)
- MNT4 (putative alpha-1,3-mannosyltransferase)
- SMP3 (glycosylphosphatidylinositol-alpha 1,2 mannosyltransferase)
- SPT14 (phosphatidylinositol N-acetylglucosaminyltransferase SPT14)
- TRP4 (anthranilate phosphoribosyltransferase)
- URA10 (orotate phosphoribosyltransferase URA10)
- URA5 (orotate phosphoribosyltransferase URA5)

Further genes annotated to more specific terms (74):
KTR2 VAN1 RIT1 TSL1 GLC3 KTR6 OST3 KTR1 GDB1 GPI1 DIE2 TPS3 PMT4 MNN9 KRE5 HIS7 SUR1 OST6 DUG3 MEU1 GPI2 KTR7 GNT1 KTR4 YUR1
GPI15 GPH1 GSY1 FUR1 PMT1 ALG6 AUR1 GSY2 GPI14 ALG3 GPI19 THI4 ALG14 FKS1 GPI18 STT3 ALG8 TPS1 PMT7 APT2 PBN1 PGA1 HOC1 DPM1 ALG5
CHS3 APT1 XPT1 CSH1 CHS2 PMT6 ADE4 PMT3 PMT2 PNP1 HPT1 GSC2 ATG26 HIS1 KTR5 KTR3 PMT5 BNA6 ALG13 ANP1 CHS1 KRE2 FKS3 OCH1
